Organism: Homo sapiens
Source: miEAA, miRTarBase mature

microRNAs (83):
hsa-miR-1249-5p, hsa-miR-1262, hsa-miR-1266-3p, hsa-miR-1273h-5p, hsa-miR-1276, hsa-miR-128-3p, hsa-miR-149-3p, hsa-miR-181a-5p, hsa-miR-181b-5p, hsa-miR-181c-5p, hsa-miR-181d-5p, hsa-miR-18a-3p, hsa-miR-1909-3p, hsa-miR-1914-3p, hsa-miR-216a-3p, hsa-miR-26b-5p, hsa-miR-30b-3p, hsa-miR-3120-3p, hsa-miR-3125, hsa-miR-3153, hsa-miR-3184-5p, hsa-miR-3202, hsa-miR-3681-3p, hsa-miR-3689a-3p, hsa-miR-3689b-3p,
hsa-miR-3689c, hsa-miR-3916, hsa-miR-423-5p, hsa-miR-4262, hsa-miR-4509, hsa-miR-4688, hsa-miR-4691-5p, hsa-miR-4701-3p, hsa-miR-4710, hsa-miR-4728-5p, hsa-miR-4747-5p, hsa-miR-4779, hsa-miR-486-3p, hsa-miR-5093, hsa-miR-5193, hsa-miR-5194, hsa-miR-5196-5p, hsa-miR-552-3p, hsa-miR-556-3p, hsa-miR-5584-5p, hsa-miR-606, hsa-miR-6077, hsa-miR-6081, hsa-miR-651-3p, hsa-miR-6510-5p,
hsa-miR-6512-3p, hsa-miR-660-3p, hsa-miR-6720-5p, hsa-miR-6722-3p, hsa-miR-6733-5p, hsa-miR-6734-5p, hsa-miR-6736-5p, hsa-miR-6738-5p, hsa-miR-6739-5p, hsa-miR-6743-5p, hsa-miR-6744-5p, hsa-miR-6749-3p, hsa-miR-6753-5p, hsa-miR-6758-5p, hsa-miR-6779-5p, hsa-miR-6780a-5p, hsa-miR-6785-5p, hsa-miR-6792-3p, hsa-miR-6797-5p, hsa-miR-6798-5p, hsa-miR-6799-5p, hsa-miR-6805-5p, hsa-miR-6819-3p, hsa-miR-6849-3p, hsa-miR-6856-5p,
hsa-miR-6859-5p, hsa-miR-6871-5p, hsa-miR-6877-3p, hsa-miR-6883-5p, hsa-miR-7106-5p, hsa-miR-765, hsa-miR-7854-3p, hsa-miR-99a-5p

microRNA set: RNF187
